# positive regulation of germinal center formation

Organism: Mus musculus
Source: Gene Ontology annotations
Aspect: biological process
Evidence codes: IMP mutant phenotype

Any process that activates or increases the frequency, rate, or extent of germinal center formation.

Genes annotated directly (5):
- Ada (adenosine deaminase): acts upstream of or within, IMP (positively regulates germinal center formation) PMID:14607964
- Tnfrsf13c (tumor necrosis factor receptor superfamily, member 13c): acts upstream of or within, IMP (positively regulates germinal center formation) PMID:14557413
- Tnfsf13b (tumor necrosis factor (ligand) superfamily, member 13b): acts upstream of or within, IMP (positively regulates germinal center formation) PMID:14557413
- Tnfsf13 (tumor necrosis factor (ligand) superfamily, member 13): acts upstream of or within, IMP (positively regulates germinal center formation) PMID:14988498
- H2-DMa (histocompatibility 2, class II, locus DMa): involved in, IMP PMID:11714799

Identifier: GO:0002636
Synonyms: up regulation of germinal center formation; up-regulation of germinal center formation; upregulation of germinal center formation
Parent terms: is a regulation of germinal center formation; is a positive regulation of adaptive immune response based on somatic recombination of immune receptors built from immunoglobulin superfamily domains; is a positive regulation of developmental process
Regulates: positively regulates germinal center formation
